# regulation of defense response

Organism: Arabidopsis thaliana
Source: Gene Ontology annotations
Aspect: biological process
Further genes annotated only to more specific terms: 303
Evidence codes: IBA biological aspect of ancestor; IEA electronic annotation; IGI genetic interaction; IMP mutant phenotype

Any process that modulates the frequency, rate or extent of a defense response.

Genes annotated directly (41):
- APC8 (anaphase-promoting complex subunit 8): acts upstream of or within, IMP PMID:21798943
- AT2G04740 (ankyrin repeat family protein): involved in, IEA
- AT4G02550 (Myb/SANT-like DNA-binding domain protein): acts upstream of or within, IMP PMID:21798943
- AT4G17680 (SBP (S-ribonuclease binding protein) family protein): acts upstream of or within, IMP PMID:21798943
- AT4G26120 (Ankyrin repeat family protein / BTB/POZ domain-containing protein): involved in, IEA
- AT4G39050 (Kinesin motor family protein): acts upstream of or within, IMP PMID:21798943
- AT5G42950 (GYF domain-containing protein): involved in, IMP PMID:27402258; IMP PMID:28362261; IMP PMID:29073135
- AT5G51910 (TCP family transcription factor): acts upstream of or within, IMP PMID:21798943
- ATR (Ataxia telangiectasia-mutated and RAD3-like protein): involved in, IMP PMID:24207055
- ATRAD17 (RADIATION SENSITIVE 17): involved in, IMP PMID:24207055
- BRCA2(IV) (BREAST CANCER 2 like 2A): acts upstream of or within, IGI with NPR1, SNI1 PMID:21149701
- CSN5A (COP9 signalosome 5A): acts upstream of or within, IMP PMID:21798943
- EDM2 (ENHANCED DOWNY MILDEW 2): involved in, IMP PMID:32925902
- HPT1 (homogentisate phytyltransferase 1): acts upstream of or within, IMP PMID:17194769
- JAZ3 (jasmonate-zim-domain protein 3): acts upstream of or within, IMP PMID:21798943 | involved in, IBA
- KLCR2 (Tetratricopeptide repeat (TPR)-like superfamily protein): acts upstream of or within, IMP PMID:21798943
- LSU2 (response to low sulfur 2): acts upstream of or within, IMP PMID:21798943 | involved in, IBA
- MAPKKK9 (mitogen-activated protein kinase kinase kinase 9): involved in, IMP (has input MEK1; has input MKK2) PMID:22643122
- NLM1 (NOD26-like major intrinsic protein 1): acts upstream of or within, IMP PMID:21798943
- NPR1 (regulatory protein (NPR1)): involved in, IEA
- NTL9 (NAC transcription factor-like 9): acts upstream of or within, IMP PMID:21798943
- OBE1 (potyvirus VPg interacting protein (DUF1423)): acts upstream of or within, IMP PMID:21798943
- OCP3 (overexpressor of cationic peroxidase 3): involved in, IMP PMID:20836879
- PHYB (phytochrome B): acts upstream of or within, IMP PMID:19251652
- PSKR1 (phytosulfokin receptor 1): acts upstream of or within, IGI with PSY1R, PSY1 PMID:23062058 | involved in, IEA
- PSY1R (Leucine-rich receptor-like protein kinase family protein): acts upstream of or within, IGI with PSKR1, PSY1 PMID:23062058 | involved in, IEA
- PTF1 (plastid transcription factor 1): acts upstream of or within, IMP PMID:21798943
- RLP51 (receptor like protein 51): involved in, IMP PMID:20841424; IBA
- RLP55 (receptor like protein 55): involved in, IMP PMID:20841424; IBA
- SAG13 (senescence-associated gene 13): acts upstream of or within, IMP PMID:32065029 | involved in, IBA
- SMG7 (Telomerase activating protein Est1): involved in, IMP PMID:29073135
- TCP14 (TEOSINTE BRANCHED, cycloidea and PCF (TCP) 14): acts upstream of or within, IMP PMID:21798943
- UNE12 (basic helix-loop-helix (bHLH) DNA-binding superfamily protein): acts upstream of or within, IMP PMID:21798943
- VTE1 (tocopherol cyclase, chloroplast / vitamin E deficient 1 (VTE1) / sucrose export defective 1 (SXD1)): acts upstream of or within, IMP PMID:17194769
- WRKY18 (WRKY DNA-binding protein 18): acts upstream of or within, IMP PMID:12068113; IMP PMID:17096590 | involved in, IBA; IEA
- WRKY40 (WRKY DNA-binding protein 40): acts upstream of or within, IMP PMID:12068113 | involved in, IBA; IEA
- WRKY53 (WRKY family transcription factor): acts upstream of or within, IMP PMID:17096590
- WRKY54 (WRKY DNA-binding protein 54): acts upstream of or within, IMP PMID:17096590
- WRKY58 (WRKY DNA-binding protein 58): acts upstream of or within, IMP PMID:17096590
- WRKY60 (WRKY DNA-binding protein 60): acts upstream of or within, IMP PMID:12068113 | involved in, IBA; IEA
- WRKY70 (WRKY DNA-binding protein 70): acts upstream of or within, IMP PMID:17096590 | involved in, IMP PMID:14742872

Genes annotated directly: involved in, IBA (22):
AT2G29290 AT2G29360 AT2G29370 AT3G22275 AT3G32090 AT4G14720 JAZ1 JAZ10 JAZ11 JAZ12 JAZ4 JAZ5 JAZ6 JAZ7 JAZ8 LSU1 LSU3 LSU4 PPD1 TIFY10B TIFY7 TIFY8

Identifier: GO:0031347
Parent terms: is a regulation of response to stress
Regulates: regulates defense response
Child terms with annotated genes: regulation of systemic acquired resistance (25); regulation of cellular defense response (3); negative regulation of defense response (79); positive regulation of defense response (154); regulation of innate immune response (142); regulation of defense response to virus (16); regulation of defense response to fungus (62); regulation of defense response to bacterium (57); regulation of defense response to oomycetes (17); regulation of defense response to insect (13); regulation of defense response by callose deposition (5)
